Organism: Homo sapiens
Source: Harmonizome dataset GeneRIF Biological Term Annotations
Set type: biological term
Association: gene-biological term associations from literature-supported statements describing functions of genes
Measurement: association by literature curation

Genes (9):
CLEC7A, CXCL8, CYBB, GBE1, GYS1, IL12B, IL1RN, PPP1R3D, UGP2

Gene set: glucan
